Pathway: Iminoglycinuria
Species: Mus musculus
Database: PathWhiz, Enrichment Map gene sets
Identifier: PW000219
Note: members projected from human orthologs

Genes (27):
Slc3a1, Slc6a20a, Slc22a2, Slc7a8, Slc22a6, Scnn1a, Atp1a2, Scnn1g, Scnn1b, Slc12a3, Slc7a5, Slc3a2, Clcnkb, Slc1a1, Atp1a1, Atp1b3, Slc14a2, Slc12a6, Atp1b1, Atp1a3, Atp1b2, Slc12a1, Nr3c2, Slc38a4, Slc7a7,
Slc7a6, Slc7a9
